# TCEAL4

Organism: Homo sapiens
Source: miEAA, miRTarBase mature

microRNAs (8):
hsa-miR-1283, hsa-miR-3529-3p, hsa-miR-548ac, hsa-miR-548as-3p, hsa-miR-548bb-3p, hsa-miR-548d-3p, hsa-miR-548h-3p, hsa-miR-548z
